# hsa-miR-324-3p

Organism: Homo sapiens
Source: DIANA-TarBase v9

Targets supported by CLASH (15):
ATP5IF1, CIZ1, COX7C, DAZAP2, FAXC, FBXL2, FEN1, JADE1, KDM2B, POU2F1, PRKAR1A, RPL10, RPL10A, STX16, VOPP1

Targets supported by CLASH, HITS-CLIP, PAR-CLIP (1):
FASN

Targets supported by CLASH, PAR-CLIP, qCLASH (1):
- EIF3B (eukaryotic translation initiation factor 3 subunit B)

Targets supported by Chimeric fragments (5):
- CNOT6 (CCR4-NOT transcription complex subunit 6)
- MAPK1IP1L (mitogen-activated protein kinase 1 interacting protein 1 like)
- MIS12 (MIS12 kinetochore complex component)
- SLC30A1 (solute carrier family 30 member 1)
- ZNF460 (zinc finger protein 460)

Targets supported by Chimeric fragments, HITS-CLIP (1):
TENM3

Targets supported by HITS-CLIP (997):
AAAS, ABCA2, ABCB1, ABCD2, ABI2, ABI3BP, ACACA, ACAP3, ACO1, ACSL3, ACTR5, ACVR2B, ADAM23, ADAR, ADCY3, ADGRB3, ADGRL2, ADGRL3, ADGRV1, ADI1, ADIPOR1, ADNP2, ADRM1, ADSL, AFF2,
AFF4, AGAP2, AGTPBP1, AHCY, AHSA1, AIFM1, AK3, AKAP1, AKAP11, AKAP6, AKIRIN2, ALDH1L1, ALDOA, ALG13, AMMECR1L, ANGEL1, ANK2, ANK3, ANKMY2, ANKRD28, ANKRD40, ANKRD50, ANLN, ANO10, ANO3,
ANXA7, AP2B1, AP2M1, AP3B1, AP4E1, AP5M1, APH1A, APLNR, APLP1, APPL1, AQP1, ARAF, ARFGEF2, ARFGEF3, ARHGAP12, ARHGAP33, ARHGEF10, ARHGEF12, ARID1A, ARL2, ARL2-SNX15, ARNT2, ARPC4, ARVCF, AS3MT,
ASAP3, ASH1L, ATG7, ATP1A2, ATP1A3, ATP1A4, ATP2B1, ATP2B2, ATP2B3, ATP6V0B, ATP6V1H, ATPAF1, ATPSCKMT, ATRN, ATRNL1, ATXN2, ATXN7, ATXN7L3B, AUH, B3GALT9, BAG4, BAIAP3, BANP, BBS12, BBS4,
BCAP31, BCL2L11, BCL2L13, BCL7A, BCLAF1, BDH1, BDP1, BECN1, BICC1, BICD2, BLOC1S6, BLTP1, BMP2K, BMPR2, BORCS7-ASMT, BRD4, BRWD1, BSN, BTAF1, BTG1, BTRC, BYSL, C14orf132, C2orf68, CAB39L,
CABLES2, CACHD1, CACNA1B, CACNA2D1, CACNB2, CACNG3, CADM2, CADM3, CALCRL, CAMK2D, CAMK2G, CAMKV, CAMTA2, CAND1, CAP1, CAPRIN1, CAPZB, CBX5, CCDC12, CCDC186, CCDC22, CCDC71, CCDC88A, CCNB1IP1, CCNC,
CCP110, CCT6A, CD59, CD63, CD9, CDADC1, CDC25C, CDC6, CDH11, CDH2, CDK6, CDKL2, CDS2, CDSN, CELSR2, CELSR3, CEP350, CES2, CFAP97, CFL2, CHD1L, CHMP1A, CHPT1, CIRBP, CIT,
CLDN7, CLIP3, CLK2, CLMP, CLSTN1, CLSTN2, CNOT1, CNOT2, CNTN1, CNTNAP5, COA7, COASY, COL11A1, COL8A1, COPB2, COPS8, CORO1B, CPNE6, CPNE8, CPNE9, CPSF1, CPSF6, CPT1A, CRIM1, CRYBG3,
CSNK2B, CSRNP3, CSRP2, CTNS, CTR9, CUL4B, CUL5, CUTA, CXXC5, CYB561D1, DAB2IP, DACH2, DCAF12, DCAF13, DCBLD2, DCC, DCLRE1B, DCTN4, DCUN1D4, DDB1, DDHD1, DDX17, DDX24, DDX3Y, DDX51,
DDX56, DENND1A, DEPDC1, DEPDC5, DGAT2, DGKD, DHCR24, DHTKD1, DHX29, DHX8, DIAPH2, DIP2A, DIP2C, DISP2, DLG2, DLG4, DMTF1, DMXL1, DMXL2, DNAI7, DNAJA2, DNAJB5, DNAJB6, DNAJC12, DNAJC3,
DNM1, DNM2, DNM3, DOCK4, DOCK9, DOP1A, DPYD, DSEL, DST, DSTYK, DTNB, DUSP1, DUSP19, DYNC2I1, DYNC2I2, DYNLT3, DYRK2, ECH1, ECI2, ECRG4, EEA1, EEF1A1, EHD4, EIF2AK3, ELAC2,
ELAPOR2, ELAVL3, ELF2, ELMOD2, ELOA, ELOVL5, EMC7, EML2, EML3, ENAH, ENC1, ENDOG, ENPP4, ENSG00000259529, ENSG00000262302, ENSG00000262660, ENSG00000264058, ENSG00000266086, ENSG00000268173, ENSG00000268361, ENSG00000273259, ENSG00000273734, ENSG00000282034, ENSG00000284341, ENSG00000284431,
ENSG00000285304, ENSG00000285404, ENSG00000285505, ENSG00000285542, ENSG00000285547, ENSG00000285791, ENSG00000285816, ENSG00000285854, ENSG00000286001, ENSG00000288591, ENSG00000288640, ENSG00000288683, ENSG00000288711, ENSG00000288725, ENSG00000288894, ENSG00000289720, ENTPD3, EPC1, EPDR1, EPHA4, EPS15, ERC1, ERLIN1, ETS1, EXD2,
EXO1, EXOC3, EXOC5, EXOC7, FAABTP, FAF1, FAH, FAM199X, FAM219B, FAM8A1, FAT3, FBL, FBXL17, FBXO27, FBXO3, FER, FERMT2, FGF14, FIP1L1, FJX1, FN1, FNIP1, FOSL2, FOXJ3, FREM2,
FRY, FUS, FZD6, G3BP1, GAB1, GALNT1, GAN, GAREM1, GARS1, GART, GATD1, GDAP2, GFRA1, GGNBP2, GIGYF2, GLCCI1, GLI3, GMCL1, GNB1, GNB2, GNPAT, GOLGA2, GOLGA7, GOLPH3, GOT1,
GPATCH2L, GPHN, GPM6B, GPN1, GPN3, GPRASP1, GREB1, GRIA1, GRIN2B, GRPEL1, GRSF1, GSK3B, GSR, GTF3C4, HACD3, HAPSTR1, HAT1, HCLS1, HDAC4, HDAC8, HDGFL2, HDGFL3, HDLBP, HEATR5A, HEATR5B,
HECTD4, HECW1, HELZ, HERC1, HEY2, HIC2, HIPK1, HNRNPA1, HNRNPA1L3, HNRNPUL1, HP1BP3, HPCAL4, HS3ST4, HSDL2, IARS1, ICE1, IFFO2, IFI6, IFRD1, IFT172, INO80D, INPP5B, INPP5D, INTS8, IPO5,
IQGAP1, IQSEC1, IREB2, ISG20L2, ITCH, ITGA2, ITGA8, ITPR2, IVD, JAG1, JAK2, JARID2, JAZF1, JUN, KALRN, KAT5, KBTBD11-OT1, KBTBD2, KCNA3, KCNA6, KCNF1, KCNJ9, KDM5D, KDM6A, KDM7A,
KHDC4, KIAA1549L, KIDINS220, KIF13B, KIF1A, KIF1B, KIF21A, KIF2A, KIF3C, KIF5A, KIT, KITLG, KLF7, KLF9, KLHL11, KLHL12, KLHL23, KLHL3, KLHL5, KRT222, KY, LAMP2, LARGE1, LARP1B, LARP4B,
LARS2, LAS1L, LDB1, LDHB, LEF1, LEMD3, LENG8, LIFR, LIG4, LIMCH1, LIMK1, LIN54, LMOD1, LMTK2, LONP2, LRP1, LRP5, LRRC1, LRRC28, LRRC49, LRRC7, LRRC8A, LRRN1, LYPLA2, LZTS3,
MACF1, MACROH2A1, MAF1, MAGED1, MAML3, MAN1A2, MAOB, MAP1B, MAP2, MAP3K2, MAPK14, MAPK6, MAPK7, MARCHF6, MARK1, MARK3, MATR3, MBTD1, MCCC1, MCHR1, MCM6, MCPH1, MDGA1, MED14, MERTK,
MET, METTL3, MGAT2, MGAT5B, MGMT, MICAL2, MIEF1, MIER3, MIF4GD, MIMS1, MKNK1, MLLT6, MMS19, MON2, MRPL12, MRPL44, MRPL47, MRPL48, MRPS27, MSANTD3-TMEFF1, MSH2, MSI2, MTDH, MTHFR, MTIF3,
MTREX, MTURN, MYBL2, MYH10, MYLIP, MYO15B, MYO9A, MYORG, NAGS, NANS, NARS2, NAV2, NCAM1, NCAM2, NCDN, NCEH1, NCF2, NCOA3, NCOA5, NCOR1, NDUFS8, NEO1, NEURL1, NFRKB, NFYA,
NIPA2, NIPAL3, NIPBL, NIPSNAP1, NKTR, NLN, NOMO2, NOMO3, NOTCH1, NOTCH4, NPM1, NQO1, NRXN1, NSMCE3, NSUN5, NT5C2, NTM, NTRK2, NUDT21, NUMA1, NUP88, NUP98, NXN, OGT, OPA1,
ORC5, ORMDL3, OTUD7A, OXSR1, PAK5, PAM, PANK3, PANK4, PAPOLG, PAPSS1, PARD3, PCDH11Y, PCDH17, PCDH8, PCDH9, PCDHA1, PCDHA10, PCDHA11, PCDHA12, PCDHA13, PCDHA2, PCDHA3, PCDHA4, PCDHA5, PCDHA6,
PCDHA7, PCDHA8, PCDHA9, PCDHAC1, PCDHAC2, PCDHGC5, PCIF1, PCMT1, PCNX1, PCNX3, PDE3B, PDIA3, PDK3, PDXDC1, PDXP, PECAM1, PEX1, PFKL, PGM2, PHF21A, PHF6, PHF8, PHLDB1, PIAS2, PIAS3,
PIGA, PIGO, PIK3R2, PIKFYVE, PINK1, PIP4K2B, PJA2, PLEKHA6, PLPPR4, PLXNA4, PMEPA1, PNISR, PNN, PNPLA2, POGK, POLA2, POLG, POLR1F, POLR2B, POM121, POM121C, POP4, PPFIA1, PPFIA2, PPM1A,
PPM1E, PPP1R12A, PPP1R2, PPP2CB, PPP2R2D, PPP5C, PPP6C, PRAG1, PRDX5, PREP, PREX1, PRKAA1, PRKCA, PRKCD, PRKD3, PRNP, PROM2, PRPF39, PRPF4, PRR36, PRR5L, PRRC2B, PRSS8, PSEN1, PSME4,
PSMF1, PSMG2, PTCHD4, PTGDS, PTOV1, PTPN4, PTPRD, PTPRU, PTPRZ1, PUM1, PXDN, QARS1, QSER1, R3HDM1, RAB1B, RAB3B, RAB3IP, RAB5B, RAD23B, RALGAPB, RALYL, RAP1A, RAPGEF2, RASGEF1B, RASGRF1,
RASGRP3, RASL11A, RBBP9, RBM18, RBM24, RBM4, RBM5, RBM6, RBX1, RCAN1, RCOR1, RCOR3, RECK, REEP1, RELN, REPS1, RETREG2, RFX3, RGMB, RGS6, RHOB, RHOBTB3, RILPL1, RIMBP2, RIMS1,
RIMS2, RIMS3, RIOK2, RNASEL, RNF121, RNF31, RNF41, ROBO1, ROCK2, RPE, RPL12, RPN1, RPS8, RPUSD1, RRM2, RTL8C, RTN3, RYBP, SACK1H, SACS, SALL1, SAMD12, SAMTOR, SART1, SBNO1,
SCAF11, SCAMP5, SCAPER, SCLT1, SCN3B, SDHA, SEC24B, SEC62, SEC63, SECISBP2, SEMA5A, SEMA6A, SEPTIN3, SERBP1, SERPINA3, SERTM1, SESN2, SESN3, SEZ6L, SF3B3, SFMBT1, SFXN2, SH3BP5, SH3PXD2A, SH3TC1,
SHTN1, SIK3, SIN3B, SIPA1L2, SIRPA, SLAIN1, SLAIN2, SLC12A4, SLC1A1, SLC20A2, SLC25A25, SLC25A28, SLC25A44, SLC26A2, SLC35B1, SLC35B2, SLC38A1, SLC44A1, SLC45A4, SLC7A2, SLCO3A1, SLIT2, SLITRK1, SLTM, SMAD1,
SMAP1, SMARCA2, SMARCA5, SMARCC1, SMARCD1, SMC4, SMCR8, SMG6, SMURF2, SNPH, SNX25, SORBS1, SORL1, SOX5, SPAG9, SPG11, SPG7, SPON1, SPPL2B, SPRY4, SPTBN2, SRF, SRPK2, SRSF1, SRSF11,
ST8SIA5, STARD8, STAT1, STK4, STXBP5L, SUPT3H, SUSD6, SYN1, SYNCRIP, SYNE1, SYNE2, SYNGAP1, SYNRG, TACC2, TACR1, TAF15, TAFA5, TANC2, TARS1, TBC1D23, TBC1D30, TBCC, TBX2, TCAF1, TCAIM,
TDG, TDRD3, TENM2, TET2, TET3, TEX2, TF, TGFB2, TGFBI, TGFBR2, THADA, THBS1, THBS2, THOC2, THOP1, TJP1, TMCC1, TMEFF1, TMEM167B, TMEM185A, TMEM263, TMEM9, TMPPE, TMTC1, TMTC3,
TNKS2, TNPO1, TNR, TOM1, TOPBP1, TOX2, TPGS2, TRABD2A, TRAPPC13, TRIM24, TRIM3, TRIM37, TRIM65, TRIP12, TRIP13, TRMT1L, TRMT2B, TRNT1, TRRAP, TRUB2, TSPAN5, TSR1, TTC3, TTC39B, TTLL11,
TTYH2, TUBA8, U2SURP, UBA3, UBAP2L, UBE2B, UBE2V2, UBR3, UBR5, UBTD2, UBTF, UCHL1, UGT8, UHMK1, UHRF2, ULK4, UNC45A, UPF3A, UQCC2, URI1, USF1, USP32, USP33, USP34, USP47,
USP8, USP9X, USP9Y, VANGL1, VANGL2, VPS13A, VPS13B, VPS13C, VPS13D, VPS8, VSNL1, VWA7, VXN, WDR59, WDTC1, WIPI2, WNK1, WWC3, XBP1, XPO6, XPOT, XRCC1, XRN2, YEATS2, YWHAB,
ZBTB2, ZBTB20, ZBTB43, ZC3H4, ZC3H6, ZCCHC3, ZDHHC9, ZEB2, ZFP36L1, ZFP91, ZFP91-CNTF, ZFP92, ZFX, ZHX3, ZMAT4, ZNF121, ZNF384, ZNF462, ZNF619, ZNF664, ZYG11B, ZZZ3

Targets supported by HITS-CLIP, PAR-CLIP (164):
TPT1, DRC4, TULP4, RPRD2, ARHGAP23, PSMD3, SGMS1, PPP4R3A, MYH9, RUSC2, NHSL3, HSPA4, TCF4, UNC5B, RBBP4, SUPT6H, EIF4B, PRKDC, BRD2, GBF1, TPCN1, LSM14A, SREBF2, SRRM2, KDM5B,
PSMD14, PPM1G, FAT1, DYNC1H1, SLC20A1, DCAF15, ACTN4, WDR43, FLNA, NSD1, BIRC6, PRPF8, CEP170B, INTS1, AKAP12, HERC2, PTPA, ZBTB6, DCAF7, AGAP1, IRS2, AP1B1, AAK1, TONSL, EHMT2,
RNF40, TAX1BP1, CLTC, TRIO, MICB, KLHL36, CCNT2, KPNA6, NASP, MIER1, TLN1, CENPB, PLEKHG3, AKAP9, EIF3M, YEATS4, CDV3, YLPM1, SPTBN1, PAF1, MMP14, EEF2, SORT1, ANKRD17, KMT2A,
GDI1, KMT2D, PHAX, MAPK8IP3, SEMA6B, KMT2B, GNAI1, SMNDC1, YTHDF3, APP, GTF2A1, RABL6, EIF4E2, POGZ, SLC38A2, ACTN1, CCND1, CCDC6, ITPRID2, PTPRF, NFE2L1, PHRF1, PHIP, EXT2, TNRC18,
APBB2, PSMB8, SKI, NRBP1, SAMD4B, YY1, NCK2, HNRNPA2B1, KLHL15, PHF20L1, MYO18A, ZDHHC5, VIRMA, ARID5B, ARHGAP35, ZCCHC14, IVNS1ABP, ZC3H7B, SASH1, TNIP1, SCAP, TMEM265, NUMB, NR2C2, GATAD2B,
DNAJC7, ADGRL1, BCL9L, KHSRP, PPP2R1A, HIPK3, ZNF281, DLG5, ATL3, WAPL, MED24, SETD2, ITSN1, ATP1A1, DHX38, PUM2, EMSY, SUGP1, FYN, PLXNA1, STXBP5, DDX42, PANX1, SEC13, RBM23,
ZZEF1, ANP32A, RAI1, ARID2, MCM3AP, SEZ6L2, NPLOC4, SCRN1, FURIN, VTI1A, SMARCA4, MARK2, M6PR, HUWE1

Targets supported by HITS-CLIP, PAR-CLIP, qCLASH (6):
- UBR4 (ubiquitin protein ligase E3 component n-recognin 4)
- YAP1 (Yes1 associated transcriptional regulator)
- UQCRC1 (ubiquinol-cytochrome c reductase core protein 1)
- EIF4G1 (eukaryotic translation initiation factor 4 gamma 1)
- LOC112694756 (uncharaterized LOC112694756)
- DSP (desmoplakin)

Targets supported by HITS-CLIP, qCLASH (10):
CPSF7, DNAJB14, GFPT1, HNRNPD, KMT2C, MAP4K4, MLXIPL, PIN1, SAFB, USP22

Targets supported by Luciferase Reporter Assay (2):
- WNT2B (Wnt family member 2B)
- WNT9B (Wnt family member 9B)

Targets supported by PAR-CLIP (882):
AATF, ABCB10, ABI1, ABL1, ABL2, ABLIM2, ABRAXAS2, ABTB1, ACAP2, ACO2, ADAM10, ADGRA3, ADNP, AEN, AGL, AGO1, AGO2, AGO3, AGPAT2, AGRN, AHDC1, AHRR, AKAP13, AKIRIN1, AKR1A1,
ALDH18A1, ALDH3A2, ALYREF, AMMECR1, AMOTL1, AMOTL2, AMPD2, ANAPC2, ANKHD1-EIF4EBP3, ANKRD11, ANKRD27, AP2A2, AP2S1, AP3M1, APBA2, APLP2, APOOL, AREG, ARF5, ARFGEF1, ARHGAP29, ARHGAP39, ARID3A, ARIH1, ARL6IP1,
ARL6IP4, ARMC5, ARPC2, ARPC5, ASF1A, ASPH, ASXL2, ATP2A2, ATP6V1D, ATXN1L, AURKB, AXIN1, BAG3, BAG6, BAHCC1, BAP1, BAZ1B, BAZ2A, BBC3, BCAS4, BCL2, BCR, BEND3, BICRA, BLTP2,
BLTP3A, BMF, BRIX1, C14orf119, C17orf75, CACNA1A, CACTIN, CAD, CADM4, CALM1, CALR, CAMKK2, CAMSAP2, CAPN1, CAPN15, CARS1, CATSPER4, CBFB, CCAR2, CCDC71L, CCT5, CD2BP2, CD44, CDC25A, CDCA2,
CDCP1, CDH1, CDIPT, CDKN1A, CDKN2AIP, CDR2, CDYL, CEBPB, CELF1, CENPO, CEP250, CEP76, CFAP251, CFAP263, CFL1, CHAF1A, CHD7, CHD9, CHML, CHPF, CHRNA6, CIAO2B, CIC, CLASRP, CLK3,
CLMN, CLOCK, CLP1, CLPB, CLPTM1, CLTB, CLUH, CMIP, CNNM2, COG8, COL18A1, COL6A2, COPA, COPS2, CPEB3, CPNE1, CPS1, CRK, CSRNP1, CTBP2, CTDP1, CTNNA1, CTNNB1, CTSL, CTTN,
CUX1, CXXC1, DAGLA, DAZAP1, DBNDD1, DCAF8, DCHS1, DCP2, DDB2, DDR1, DDX21, DDX23, DDX31, DDX3X, DENND4B, DGCR2, DHX33, DIAPH1, DIP2B, DLX2, DMKN, DNAAF5, DNAJC2, DNASE1L2, DNMT1,
DOC2B, DOT1L, DPP9, DTD2, DTL, DTX2, DUSP14, DUSP16, DUSP2, DUSP5, DVL2, DYNC1I2, DYRK1A, E2F3, E2F4, EBNA1BP2, ECSIT, EDC4, EDRF1, EED, EEF1A2, EEF1D, EGR1, EIF1AD, EIF3C,
EIF4A2, EIF4A3, EIF4ENIF1, EIF4G2, EIF4G3, EIF5, EIF5A, ELAVL1, ELFN2, ELK1, ELOVL1, ELOVL3, ELP5, EMG1, ENO1, ENSG00000198211, ENSG00000282988, ENTPD4, EP300, EPHA6, EPHB4, EPRS1, ERGIC3, ESD, ESRP2,
ESRRA, ETFB, ETV3, ETV5, EVI5L, EVPL, EXOSC6, EXTL3, FAM135A, FAM168B, FAM171A2, FAM20B, FAM53B, FBXL15, FBXL18, FBXO28, FBXO31, FBXO38, FBXO41, FEM1A, FGF18, FLII, FOXJ2, FOXK1, FOXN3,
FPGT-TNNI3K, FRMD8, FSCN1, FTH1, G2E3, G3BP2, GALNT10, GANAB, GAREM2, GARRE1, GCLC, GDF15, GHITM, GIGYF1, GIT1, GLE1, GLG1, GLYR1, GNAI3, GNL2, GOPC, GORASP2, GOSR2, GPAA1, GPD2,
GPRC5A, GRB2, GRIN2D, GRWD1, GSE1, GTF2B, GTF3C1, GTPBP3, GUCY1A2, H2AC6, HBP1, HCFC1, HCFC2, HDGF, HEMK1, HES1, HEXIM1, HIP1, HIPK2, HIST1H3B, HMG20B, HMGA1, HMGA2, HNRNPA0, HNRNPC,
HNRNPDL, HNRNPH1, HNRNPH3, HNRNPL, HOOK3, HOXA3, HOXC11, HSP90AB1, HSP90B1, HSPA2, HSPA8, HYCC2, HYPK, IGF2BP3, IL6R, ILF3, IMP4, INPP4A, INTS13, IPO7, IRAK1, IRF2BP2, IRF2BPL, IRS1, ITGA3,
ITGA5, ITGB4, ITPR3, ITPRIPL2, JAG2, JAGN1, JMJD6, JPH1, JUP, KANSL1, KAT6A, KBTBD6, KCNAB2, KCTD1, KCTD6, KDM2A, KDM5C, KIF16B, KIF1C, KIF20A, KIF22, KLB, KLC1, KLF13, KLF6,
KPNB1, KRI1, KRR1, KRT18, LAD1, LAMA3, LAMA5, LAMB3, LARP1, LASP1, LATS2, LCOR, LDHA, LDLR, LEO1, LLGL1, LMNA, LOC128125822, LRRC59, LSM1, LSM14B, LSR, LTA4H, LTBP3, LTBP4,
LUZP1, LYAR, LYSMD3, LZTS2, MAD2L1BP, MAFK, MAGI3, MALSU1, MAN1A1, MAN1B1, MAN2A1, MANF, MAP1S, MAP2K2, MAP3K11, MAP4, MAPK12, MAPRE1, MARF1, MARS1, MAVS, MBD2, MBD5, MCL1, MDH1,
MDK, MDM2, MEA1, MECP2, MED12, MED13L, MED25, MEF2D, MESD, MGA, MIB1, MID1IP1, MINDY3, MINK1, MKI67, MKKS, MKNK2, MLEC, MLLT10, MLPH, MN1, MNT, MON1B, MRFAP1, MROH1,
MRPL49, MRPS12, MRPS2, MRPS34, MRPS7, MRTO4, MT-ND4L, MTF1, MTHFD2, MTMR4, MTSS2, MXD1, MYBL1, MYH14, MYL6, MYO5A, MYO9B, NACC2, NAGK, NAP1L1, NAP1L4, NAPRT, NBEAL2, NBR1, NCAPD2,
NCOR2, NCSTN, NDRG1, NDUFA12, NDUFB11, NEMP1, NET1, NEURL4, NF2, NFATC2, NFATC3, NFIB, NFKB2, NFKBIA, NFKBIB, NHERF1, NHP2, NIBAN2, NKX3-2, NLE1, NOLC1, NOP2, NOP9, NOSIP, NOTCH2,
NOTCH3, NPEPPS, NRAS, NRXN3, NSD3, NSMAF, NUCKS1, NUCLEOLIN, NUDCD3, NUFIP2, NUMBL, NUP205, NUP42, NUP62, NUP85, ODC1, ODF2, OGA, OGFR, OSGIN1, OTUD3, OTUD7B, P2RY11, PABPC4, PAK4,
PAK6, PALB2, PALLD, PALM, PBDC1, PBXIP1, PCBP2, PCNA, PCSK7, PDIA6, PDP1, PEBP1, PER1, PFKP, PGRMC2, PHC3, PHF1, PHF12, PHLDA1, PHLDB2, PHLPP2, PI4K2A, PI4KB, PIAS4, PIEZO1,
PIMREG, PIP4K2A, PIP5K1C, PKM, PKN1, PKP3, PLD3, PLEC, PLEK2, PLEKHA7, PLEKHG5, PLEKHM2, PLOD3, PLRG1, PLXND1, PNPT1, PODXL, POLD1, POLD2, POLDIP3, POLH, POLQ, POLR2A, POMK, POMT1,
POP7, PPFIA4, PPM1F, PPP1R14B, PPP1R15B, PPP1R9B, PPP2CA, PPP4R3B, PPP6R1, PPP6R2, PPTC7, PRCP, PRDM15, PRDM16, PRDX3, PROCR, PRR12, PRR14L, PRR7, PRRC2A, PRRC2C, PSMA4, PSMB2, PSMC4, PSMD2,
PSMD7, PSMD8, PSME3, PTGES2, PTMS, PTPN14, PTPRS, PURB, PXN, QRICH1, R3HDM2, RAB10, RAB11FIP2, RAB11FIP3, RAB11FIP5, RAB18, RAB25, RAB35, RAB6B, RAD21, RAD54L2, RAE1, RANGAP1, RBBP8, RBCK1,
RBM10, RBM14, RBM15B, RBM17, RBM28, RBM7, RC3H2, RCC2, RECQL4, REEP4, RELA, REPIN1, RERE, REST, REXO4, RFX1, RIF1, RITA1, RMDN3, RMND5A, RNF103, RNF13, RNF19B, RNF20, RNF4,
RNF44, RNPEPL1, RNPS1, RORA, RPIA, RPL13A, RPL14, RPL23, RPL28, RPL35A, RPS6KA4, RPTOR, RRAGC, RREB1, RXRA, RXRB, S100A10, S100A14, SACK1D, SACK1G, SAP30L, SARAF, SART3, SASS6, SAT1,
SBF1, SBK1, SCAF1, SCO2, SCYL1, SDE2, SDR42E1, SEC14L1, SEC16A, SEC24C, SELENON, SENP1, SERINC1, SERPINB5, SETD1A, SETD1B, SETD5, SF1, SF3B1, SF3B4, SGK1, SGPL1, SH2B1, SHC1, SIK1,
SINHCAF, SIPA1, SIPA1L3, SLBP, SLC11A2, SLC16A1, SLC16A14, SLC25A5, SLC25A6, SLC29A1, SLC29A2, SLC2A4RG, SLC35A2, SLC35E1, SLC35F6, SLC39A14, SLC39A7, SLC45A1, SLC4A2, SLC68A1, SLC7A1, SLC7A5, SMARCD2, SMC1A, SMG1,
SMG7, SMTN, SNRNP70, SNRPD2, SOCS7, SOD1, SON, SORBS3, SOX12, SOX4, SP1, SP3, SPECC1, SPEN, SPIN3, SPINT1, SPMIP6, SPOP, SPTAN1, SREBF1, SRP68, SRRT, SRSF2, SSH2, ST14,
STARD9, STK24, STK3, STK35, STMN1, STX10, SUCO, SUPT5H, SUSD2, SYMPK, SYT1, SYT7, SYTL5, SZT2, TAB2, TAF13, TAF5L, TAF6L, TAF7, TAOK2, TAP1, TASOR2, TBP, TCERG1, TCF3,
TCOF1, TEAD1, TEAD2, TECR, TENT4A, TENT5A, TES, TEX261, TFG, TFIP11, THOC5, THRA, THRAP3, TIAL1, TLE2, TMED2, TMED9, TMEM127, TMEM132E, TMEM168, TMEM185B, TMEM203, TMEM259, TMEM50A, TMOD3,
TMPO, TNFRSF10B, TNK1, TNRC6A, TNRC6B, TNRC6C, TOGARAM1, TOP1, TPRN, TRABD, TRAF7, TRAP1, TRIB1, TRIM28, TRIM36, TRIM66, TSC2, TSEN54, TTC9C, TTLL12, TTLL5, TTYH3, TUBA1C, TUBB4B, TULP3,
TUT1, TUT4, TWNK, TXNDC12, UBA1, UBA2, UBA52, UBE2H, UBE2I, UBE2O, UBE2R2, UBE2S, UBE3B, UCK2, USF2, USP12, USP19, USP42, USP45, USP5, VARS2, VASH1, VCL, VCP, VKORC1L1,
VMA12, VPS26B, VPS37A, VPS37B, WAC, WASF2, WASHC5, WDR26, WDR33, WDR44, WDR45B, WDR6, WEE1, WNK2, WWC1, XPO1, XPO4, XPR1, XRCC6, YARS1, YOD1, YWHAG, YWHAQ, ZBTB10, ZBTB4,
ZBTB47, ZC3H12C, ZC3H13, ZC3H3, ZCCHC24, ZDHHC7, ZDHHC8, ZER1, ZFHX3, ZMPSTE24, ZMYND8, ZNF142, ZNF197, ZNF282, ZNF335, ZNF367, ZNF503, ZNF516, ZNF532, ZNF592, ZNF598, ZNF609, ZNF618, ZNF646, ZNF768,
ZNF777, ZNF787, ZNFX1, ZSCAN16, ZSCAN26, ZSWIM4, ZW10

Targets supported by PAR-CLIP, qCLASH (10):
CACUL1 SRP14 ACIN1 EZR PABPC1 SAP18 TKT AP3D1 CAVIN1 FAM120A

Targets supported by qCLASH (43):
ABCC3, ACTR3, ADAM12, APEX1, API5, ARL4C, BAIAP2, BOD1L1, BUB1B, CDS1, CFAP20, CHERP, COPB1, COQ9, EEF1G, EWSR1, FANCA, FBXO11, GPR107, H2BC5, HIC1, HNRNPUL2, HPS6, MICALL1, MIDN,
MTX3, MYCBP2, NUP153, PGGT1B, PPME1, PSAP, PSMD6, SARS1, SEPTIN9, SLC12A2, SNX27, SS18L1, TMEM245, TMEM43, TRIM8, TTC28, TYMS, VAT1L
